Organism: Saccharomyces cerevisiae S288C
Source: Saccharomyces Genome Database phenotype annotations

Genes whose perturbation gives this phenotype (5):
- CDC25 (Ras family guanine nucleotide exchange factor CDC25): reduction of function, classical genetics, lower intracellular levels of cAMP PMID:26984760; reduction of function, classical genetics, glucose addition, glucose-responsive spike in cAMP levels observed in wt is absent PMID:26984760
- CYR1 (adenylate cyclase): reduction of function, classical genetics, sucrose (100mM), cAMP peak resulting from a pulse of sucrose in ethanol grown cells is largely absent in the mutant d PMID:38521467
- GPR1 (Gpr1p): null, classical genetics, sucrose (100mM), cAMP peak resulting from a pulse of sucrose in ethanol grown cells is largely absent in the null mut PMID:38521467
- HXK2 (hexokinase 2): null, classical genetics, fructose (2%), null mutant has a reduction in cAMP levels in yeast cells grown in fructose PMID:38697344; null, classical genetics, glucose (2%), null mutant has a 40% reduction in cAMP levels in yeast cells grown in glucose PMID:38697344
- PDE1 (3',5'-cyclic-nucleotide phosphodiesterase PDE1): overexpression, classical genetics PMID:9880329

Phenotype: chemical compound accumulation: decreased (3',5'-cyclic AMP)
Parent terms: is a chemical compound accumulation: decreased
